Gene list: LATS2
Species: Homo sapiens
Database: Harmonizome dataset Kinase Library Serine Threonine Kinome Atlas
Description: large tumor suppressor kinase 2. This gene encodes a serine/threonine protein kinase belonging to the LATS tumor suppressor family. The protein localizes to centrosomes during interphase, and early and late metaphase. It interacts with the centrosomal proteins aurora-A and ajuba and is required for accumulation of gamma-tubulin and spindle formation at the onset of mitosis. It also interacts with a negative regulator of p53 and may function in a positive feedback loop with p53 that responds to cytoskeleton damage. Additionally, it can function as a co-repressor of androgen-responsive gene expression. [provided by RefSeq, Jul 2008] (NCBI Entrez Gene Database, 26524)
Set type: kinase
Association: substrate-kinase associations from high-thorughput phosphoproteomics data
Measurement: protein phosphorylation by PSPA

Genes (100):
- KIF23 (kinesin family member 23)
- REPS1 (RALBP1 associated Eps domain containing 1)
- REPS2 (RALBP1 associated Eps domain containing 2)
- MATR3 (matrin 3)
- KRCC1 (lysine rich coiled-coil 1)
- SART1 (spliceosome associated factor 1, recruiter of U4/U6.U5 tri-snRNP)
- SBNO1 (strawberry notch homolog 1)
- MAGEA1 (MAGE family member A1)
- HOMER3 (homer scaffold protein 3)
- DIXDC1 (DIX domain containing 1)
- HTT (huntingtin)
- NCBP1 (nuclear cap binding protein subunit 1)
- ORAI1 (ORAI calcium release-activated calcium modulator 1)
- VAMP8 (vesicle associated membrane protein 8)
- LATS1 (large tumor suppressor kinase 1)
- WWTR1 (WW domain containing transcription regulator 1)
- CIT (citron rho-interacting serine/threonine kinase)
- SH3RF3 (SH3 domain containing ring finger 3)
- CTDP1 (CTD phosphatase 1)
- MKI67 (marker of proliferation Ki-67)
- RGL2 (ral guanine nucleotide dissociation stimulator like 2)
- KATNIP (katanin interacting protein)
- ARHGEF11 (Rho guanine nucleotide exchange factor 11)
- SGK3 (serum/glucocorticoid regulated kinase family member 3)
- MVD (mevalonate diphosphate decarboxylase)
- SRSF6 (serine and arginine rich splicing factor 6)
- HIVEP3 (HIVEP zinc finger 3)
- ARHGAP15 (Rho GTPase activating protein 15)
- ATF7IP (activating transcription factor 7 interacting protein)
- CDKL5 (cyclin dependent kinase like 5)
- CARMIL1 (capping protein regulator and myosin 1 linker 1)
- RNF180 (ring finger protein 180)
- FRMD4A (FERM domain containing 4A)
- FRMD4B (FERM domain containing 4B)
- GPBP1L1 (GC-rich promoter binding protein 1 like 1)
- CEP170B (centrosomal protein 170B)
- HIVEP2 (HIVEP zinc finger 2)
- LAP3 (leucine aminopeptidase 3)
- RECQL4 (RecQ like helicase 4)
- SHC3 (SHC adaptor protein 3)
- ABTB3 (ankyrin repeat and BTB domain containing 3)
- LIPE (lipase E, hormone sensitive type)
- MPRIP (myosin phosphatase Rho interacting protein)
- TSSC4 (tumor suppressing subtransferable candidate 4)
- RAB11FIP2 (RAB11 family interacting protein 2)
- SNRK (SNF related kinase)
- PDE1B (phosphodiesterase 1B)
- TCF20 (transcription factor 20)
- ALKBH5 (alkB homolog 5, RNA demethylase)
- YAP1 (Yes1 associated transcriptional regulator)
- DLGAP5 (DLG associated protein 5)
- PRKDC (protein kinase, DNA-activated, catalytic subunit)
- AMOTL1 (angiomotin like 1)
- SCML4 (Scm polycomb group protein like 4)
- TBC1D15 (TBC1 domain family member 15)
- CNOT12 (CCR4-NOT transcription complex subunit 12)
- GPBP1 (GC-rich promoter binding protein 1)
- MYBBP1A (MYB binding protein 1a)
- EPB41L4A (erythrocyte membrane protein band 4.1 like 4A)
- ZC3H13 (zinc finger CCCH-type containing 13)
- DNAJB14 (DnaJ heat shock protein family (Hsp40) member B14)
- BUD13 (BUD13 spliceosome associated protein)
- PHF3 (PHD finger protein 3)
- RSF1 (remodeling and spacing factor 1)
- SAMD4A (sterile alpha motif domain containing 4A)
- SAMD4B (sterile alpha motif domain containing 4B)
- EEIG2 (EEIG family member 2)
- ANAPC1 (anaphase promoting complex subunit 1)
- SPAST (spastin)
- SCN1A (sodium voltage-gated channel alpha subunit 1)
- USP6NL (USP6 N-terminal like)
- NUMBL (NUMB like endocytic adaptor protein)
- HNRNPL (heterogeneous nuclear ribonucleoprotein L)
- SAMD9 (sterile alpha motif domain containing 9)
- SRRM2 (serine/arginine repetitive matrix 2)
- ARHGAP25 (Rho GTPase activating protein 25)
- IRX2 (iroquois homeobox 2)
- GIT2 (GIT ArfGAP 2)
- TRAF7 (TNF receptor associated factor 7)
- MAP3K9 (mitogen-activated protein kinase kinase kinase 9)
- WAC (WW domain containing adaptor with coiled-coil)
- NKD2 (NKD inhibitor of Wnt signaling pathway 2)
- DHX34 (DExH-box helicase 34)
- CHD6 (chromodomain helicase DNA binding protein 6)
- ERC1 (ELKS/RAB6-interacting/CAST family member 1)
- CDK13 (cyclin dependent kinase 13)
- IRX5 (iroquois homeobox 5)
- ZFC3H1 (zinc finger C3H1-type containing)
- NUMB (NUMB endocytic adaptor protein)
- LRRC41 (leucine rich repeat containing 41)
- PAG1 (phosphoprotein membrane anchor with glycosphingolipid microdomains 1)
- CLK4 (CDC like kinase 4)
- RAB3IL1 (RAB3A interacting protein like 1)
- BMP2K (BMP2 inducible kinase)
- DISP2 (dispatched RND transporter family member 2)
- SPIN1 (spindlin 1)
- KIF14 (kinesin family member 14)
- KIF1C (kinesin family member 1C)
- BOD1L1 (biorientation of chromosomes in cell division 1 like 1)
- RAB3IP (RAB3A interacting protein)
